Organism: Mus musculus
Source: miEAA, miRWalk GO mature

microRNAs (38):
mmu-miR-122-5p, mmu-miR-125b-5p, mmu-miR-127-5p, mmu-mir-132, mmu-miR-132-3p, mmu-miR-142a-3p, mmu-miR-146a-5p, mmu-miR-15a-5p, mmu-miR-16-5p, mmu-miR-17-5p, mmu-miR-181a-1-3p, mmu-miR-181a-5p, mmu-miR-190a-5p, mmu-miR-195a-5p, mmu-miR-210-3p, mmu-miR-22-3p, mmu-miR-223-3p, mmu-miR-26a-5p, mmu-miR-297a-5p, mmu-miR-298-5p, mmu-mir-29a, mmu-miR-30e-5p, mmu-miR-324-3p, mmu-miR-340-5p, mmu-miR-34a-5p,
mmu-miR-34c-5p, mmu-miR-351-5p, mmu-miR-411-3p, mmu-miR-425-5p, mmu-miR-449a-5p, mmu-miR-466l-3p, mmu-miR-470-5p, mmu-mir-483, mmu-miR-497a-5p, mmu-miR-503-5p, mmu-miR-758-3p, mmu-miR-7b-5p, mmu-miR-9-5p

microRNA set: GO0051384 response to glucocorticoid stimulus
